Organism: Candida albicans SC5314
Source: Gene Ontology annotations
Aspect: molecular function
Evidence codes: IBA biological aspect of ancestor; IDA direct assay

Genes annotated directly (2):
- PDE1: enables, IDA PMID:8075796; IBA
- PDE2: enables, IBA

GO term: 3',5'-cyclic-GMP phosphodiesterase activity
Catalysis of the reaction: 3',5'-cyclic GMP + H2O = GMP + H+.
Identifier: GO:0047555
Synonyms: 3',5' cyclic-GMP phosphodiesterase activity; cGMP phosphodiesterase activity; cGMP-specific phosphodiesterase activity; cyclic GMP phosphodiesterase activity; guanosine cyclic 3',5'-phosphate phosphodiesterase activity
Parent terms: is a 3',5'-cyclic-nucleotide phosphodiesterase activity
